microRNA set: negative regulation of circadian sleep/wake cycle, non-REM sleep (GO:0042323)
Species: Mus musculus
Database: miEAA, GO Annotations indirect mature

microRNAs (1):
- mmu-miR-425-5p
